FOXN4 (forkhead box N4)
Homo sapiens, TFLink, small-scale evidence

Targets (1):
- PANK2 (pantothenate kinase 2): inferred by curator [TRRUST]; PMID 29087512, 20603201
